MAFK (MAF bZIP transcription factor K)
Homo sapiens, ChEA3 tissue library, colon

Content: genes co-expressed with the factor in samples of this tissue

Co-expressed genes (300):
PIM3, ANAPC2, ZNF598, LMNA, METRNL, UPF1, ERF, IRF2BP1, KLF16, SCRIB, FAAP100, REXO1, DVL1, SLC25A25, POFUT2, TMEM259, INTS1, ACAP3, RFNG, DXO, SRF, KIAA2013, CD2BP2, EPHA2, AKAP17A,
SLC66A2, NELFB, MAP2K3, RING1, CSNK1G2, GPAA1, STK11, ZNF316, SELENOO, POLG, SDF4, FZR1, CDC34, SKIC2, CTBP1, METRN, ZFTRAF1, MFSD12, MAP2K7, TRAF4, EDC4, BAG6, BTBD2, SCX, ITPKC,
GNB2, RNF40, STRN4, TBC1D10B, ATXN7L3, TRIM11, SLC38A10, AP3D1, OGFOD3, KMT2B, RAB11FIP3, TBCC, SART1, FBRSL1, MTCH1, ARFGAP1, AP2A1, PIGQ, SHB, MOB2, FAM89B, PNKP, INTS11, MAP3K11, FLII,
MLLT1, PPP1R37, MKNK2, MAFG, RHOT2, GTPBP6, CAPN15, AXIN1, CDIPT, CBX4, CLCN7, CENPB, RBM10, AGAP3, RALGDS, PCNX3, RPS6KA4, DPP7, PTDSS2, MAF1, CRAMP1, MIB2, HNRNPA0, SKI, TESK1,
EHBP1L1, C11orf68, LZTR1, SNRNP70, MIDN, FBRS, SLC52A2, DAZAP1, AMDHD2, EVI5L, TAF1C, ATG2A, PPP6R1, SSBP4, RIPK4, EML3, PHRF1, ARHGDIA, MAN1B1, PGAP6, PNPLA6, ABHD17A, HEXIM1, CPSF1, CDC37,
ABCA2, OGFR, MED26, LAMP1, PPP6R2, ZNF513, GMEB2, FBXW5, TSPAN17, AKT1, PIP5K1C, GAS2L1, RELB, UNC45A, BRAT1, MBD3, PTBP1, WIZ, SRRT, GPAT4, CSRNP1, ZDHHC8, PACS2, VPS4A, PLEKHM2,
ATP13A1, MUM1, INPP5E, MAP2K2, BRD1, ZNF865, MUL1, ZC3H18, DYNLL2, SEPTIN9, INPPL1, BRD2, RMDN3, TUBGCP6, CEP170B, EMC10, SBF1, YRDC, LRFN4, USP19, NIBAN2, USF2, KIFC2, RABL6, TSR3,
TOB2, EEF1D, PHF1, SAMD1, RNF31, PTOV1, RAB35, ARRDC2, SCYL1, CROCC, GIGYF1, IER3, WHRN, ZNF768, MOGS, SIN3B, LRRC8A, TSC2, CSNK1E, ZMIZ2, THOC6, C1orf159, WDR6, CTB-50L17.10, FN3KRP,
CCDC85B, UBXN6, CNOT12, FBXL19, PPP2R5B, U2AF2, VPS37C, AHDC1, DGKQ, NFKB2, TNK2, LAMB3, PRR14, NAXD, HMG20B, MAP3K6, RBM4, FPGS, GSK3A, ATAD3B, FLOT1, FUS, MTSS2, CDK11B, CAPN1,
EIF3G, SGSM2, CAPN10, MARK2P17, RPL8, HGS, ATF3, TCF25, DUS1L, PLEC, RHOB, LCAT, CDR2, HSF4, MAP3K10, PFKL, MSTO2P, PLK3, SLC25A28, RP11-2C24.9, TBC1D9B, H1-10, ULK1, RHBDF1, TRAF7,
RFX1, PIEZO1, PLXNB2, DUSP5, MYO1C, SETD1A, PFKP, LTBP3, PLD2, SF1, PPP1R26, RP11-1212A22.4, DEXI, KLHL21, EME2, GYS1, ECI1, SLC12A7, TBCD, HSF1, ILRUN, CD151, KIAA0930, POLRMT, ZDHHC7,
KAT2A, SRSF9, MPRIP, PITPNM2, EDF1, FLYWCH1, CIRBP, EVA1B, XAB2, PI4K2A, MCL1, HBEGF, KDM2A, SACK1G, PRKACA, ZBTB22, DMWD, ABHD16B, VPS28, TATDN2, VPS16, ZNF358, PRR12, BOP1, BAP1
